Organism: Homo sapiens
Source: miEAA, miRTarBase mature

microRNAs (16):
hsa-miR-423-3p, hsa-miR-93-5p, hsa-miR-215-5p, hsa-let-7e-5p, hsa-miR-615-3p, hsa-miR-34a-5p, hsa-miR-195-5p, hsa-miR-26a-5p, hsa-miR-1301-3p, hsa-miR-145-5p, hsa-miR-589-3p, hsa-let-7a-5p, hsa-miR-192-5p, hsa-miR-193b-3p, hsa-miR-331-3p, hsa-miR-9-5p

microRNA set: SPTBN1
